Set: PC(18:0/20:4(8Z,11Z,14Z,17Z))
Species: Homo sapiens
Database: Harmonizome dataset HMDB Metabolites of Enzymes
Link: http://www.hmdb.ca/metabolites/HMDB08049
Set type: metabolite
Association: protein-metabolite associations by manual literature curation
Measurement: association by literature curation

Genes (77):
- ABCB4 (ATP binding cassette subfamily B member 4)
- APOA5 (apolipoprotein A5)
- ARFGAP1 (ARF GTPase activating protein 1)
- ATP10A (ATPase phospholipid transporting 10A (putative))
- ATP10B (ATPase phospholipid transporting 10B (putative))
- ATP10D (ATPase phospholipid transporting 10D (putative))
- ATP11A (ATPase phospholipid transporting 11A)
- ATP11B (ATPase phospholipid transporting 11B (putative))
- ATP11C (ATPase phospholipid transporting 11C (ATP11C blood group))
- ATP8A1 (ATPase phospholipid transporting 8A1)
- ATP8A2 (ATPase phospholipid transporting 8A2)
- ATP8B1 (ATPase phospholipid transporting 8B1)
- ATP8B2 (ATPase phospholipid transporting 8B2)
- ATP8B3 (ATPase phospholipid transporting 8B3)
- ATP8B4 (ATPase phospholipid transporting 8B4 (putative))
- ATP9A (ATPase phospholipid transporting 9A)
- BDH1 (3-hydroxybutyrate dehydrogenase 1)
- CEPT1 (choline/ethanolamine phosphotransferase 1)
- CHKA (choline kinase alpha)
- CHPT1 (choline phosphotransferase 1)
- CLC (Charcot-Leyden crystal galectin)
- LCAT (lecithin-cholesterol acyltransferase)
- LPCAT1 (lysophosphatidylcholine acyltransferase 1)
- LPCAT2 (lysophosphatidylcholine acyltransferase 2)
- LPCAT3 (lysophosphatidylcholine acyltransferase 3)
- LRAT (lecithin retinol acyltransferase)
- LYPLA1 (lysophospholipase 1)
- LYPLA2 (lysophospholipase 2)
- MOGAT2 (monoacylglycerol O-acyltransferase 2)
- PCTP (phosphatidylcholine transfer protein)
- PCYT1A (phosphate cytidylyltransferase 1A, choline)
- PCYT1B (phosphate cytidylyltransferase 1B, choline)
- PEBP1 (phosphatidylethanolamine binding protein 1)
- PEBP4 (phosphatidylethanolamine binding protein 4)
- PEMT (phosphatidylethanolamine N-methyltransferase)
- PITPNA (phosphatidylinositol transfer protein alpha)
- PITPNB (phosphatidylinositol transfer protein beta)
- PITPNM1 (phosphatidylinositol transfer protein membrane associated 1)
- PITPNM2 (phosphatidylinositol transfer protein membrane associated 2)
- PITPNM3 (PITPNM family member 3)
- PLA2G10 (phospholipase A2 group X)
- PLA2G12A (phospholipase A2 group XIIA)
- PLA2G12B (phospholipase A2 group XIIB)
- PLA2G15 (phospholipase A2 group XV)
- PLA2G1B (phospholipase A2 group IB)
- PLA2G2A (phospholipase A2 group IIA)
- PLA2G2C (phospholipase A2 group IIC)
- PLA2G2D (phospholipase A2 group IID)
- PLA2G2E (phospholipase A2 group IIE)
- PLA2G2F (phospholipase A2 group IIF)
- PLA2G3 (phospholipase A2 group III)
- PLA2G4A (phospholipase A2 group IVA)
- PLA2G4B (phospholipase A2 group IVB)
- PLA2G4C (phospholipase A2 group IVC)
- PLA2G4D (phospholipase A2 group IVD)
- PLA2G4E (phospholipase A2 group IVE)
- PLA2G4F (phospholipase A2 group IVF)
- PLA2G5 (phospholipase A2 group V)
- PLA2G6 (phospholipase A2 group VI)
- PLB1 (phospholipase B1)
- PLCD3 (phospholipase C delta 3)
- PLD1 (phospholipase D1)
- PLD2 (phospholipase D2)
- PLD3 (phospholipase D family member 3)
- PLD4 (phospholipase D family member 4)
- PLD6 (phospholipase D family member 6)
- PLSCR1 (phospholipid scramblase 1)
- PLSCR2 (phospholipid scramblase 2)
- PLSCR3 (phospholipid scramblase 3)
- PLSCR4 (phospholipid scramblase 4)
- PLSCR5 (phospholipid scramblase family member 5)
- PLTP (phospholipid transfer protein)
- PNPLA6 (patatin like domain 6, lysophospholipase)
- PTDSS1 (phosphatidylserine synthase 1)
- SCGB1A1 (secretoglobin family 1A member 1)
- SGMS1 (sphingomyelin synthase 1)
- SGMS2 (sphingomyelin synthase 2)
